FURTRETHONIUM
Homo sapiens, Probes & Drugs

Targets (4):
- CHRM1 (cholinergic receptor muscarinic 1): agonist; biochemical pActivity 4.1
- CHRM2 (cholinergic receptor muscarinic 2): agonist; biochemical pActivity 4.5
- CHRM4 (cholinergic receptor muscarinic 4): agonist; biochemical pActivity 4.3
- CHRM3 (cholinergic receptor muscarinic 3): agonist; biochemical pActivity 4.1
